Phenotype: resistance to chemicals: decreased (amorolfine)
Species: Candida albicans SC5314
Database: Candida Genome Database phenotype annotations
Parent terms: is a resistance to chemicals: decreased

Genes whose perturbation gives this phenotype (5):
- CDR1 (ATP-binding cassette multidrug transporter): null, homozygous diploid, classical genetics PMID:8891134
- ERG24 (delta(14)-sterol reductase): null, homozygous diploid, classical genetics PMID:26231054
- SAP9 (aspartyl protease): null, homozygous diploid, classical genetics PMID:16269404
- CMP1 (calcineurin catalytic subunit A): null, homozygous diploid, classical genetics, decreased MIC, and decreased survival at drug concentrations over MIC PMID:12753189
- SAP10 (aspartyl protease SAP10): null, homozygous diploid, classical genetics PMID:16269404
